Organism: Homo sapiens
Source: miEAA, GO Annotations indirect mature

microRNAs (242):
hsa-let-7a-5p, hsa-let-7b-5p, hsa-let-7c-5p, hsa-let-7d-5p, hsa-let-7e-5p, hsa-let-7f-5p, hsa-let-7g-5p, hsa-let-7i-5p, hsa-miR-1-3p, hsa-miR-101-3p, hsa-miR-106a-5p, hsa-miR-106b-3p, hsa-miR-106b-5p, hsa-miR-10b-3p, hsa-miR-10b-5p, hsa-miR-1178-3p, hsa-miR-1180-5p, hsa-miR-1181, hsa-miR-1197, hsa-miR-1207-5p, hsa-miR-122-5p, hsa-miR-1226-5p, hsa-miR-1229-3p, hsa-miR-1234-3p, hsa-miR-124-3p,
hsa-miR-124-5p, hsa-miR-125a-5p, hsa-miR-125b-5p, hsa-miR-1288-5p, hsa-miR-1293, hsa-miR-1304-3p, hsa-miR-130b-3p, hsa-miR-130b-5p, hsa-miR-134-5p, hsa-miR-135a-5p, hsa-miR-135b-3p, hsa-miR-135b-5p, hsa-miR-138-2-3p, hsa-miR-141-3p, hsa-miR-143-5p, hsa-miR-148a-3p, hsa-miR-150-5p, hsa-miR-155-5p, hsa-miR-16-5p, hsa-miR-17-5p, hsa-miR-181a-5p, hsa-miR-182-3p, hsa-miR-187-5p, hsa-miR-1914-3p, hsa-miR-194-3p,
hsa-miR-195-5p, hsa-miR-198, hsa-miR-19a-3p, hsa-miR-19b-3p, hsa-miR-200a-3p, hsa-miR-204-5p, hsa-miR-205-5p, hsa-miR-20a-5p, hsa-miR-20b-5p, hsa-miR-21-3p, hsa-miR-21-5p, hsa-miR-210-3p, hsa-miR-216a-5p, hsa-miR-221-3p, hsa-miR-222-3p, hsa-miR-223-3p, hsa-miR-23a-3p, hsa-miR-23b-3p, hsa-miR-26b-5p, hsa-miR-28-3p, hsa-miR-28-5p, hsa-miR-296-3p, hsa-miR-29b-1-5p, hsa-miR-29b-3p, hsa-miR-3120-5p,
hsa-miR-3122, hsa-miR-3135b, hsa-miR-3148, hsa-miR-3150b-3p, hsa-miR-3184-5p, hsa-miR-3199, hsa-miR-32-3p, hsa-miR-323a-3p, hsa-miR-324-3p, hsa-miR-335-3p, hsa-miR-335-5p, hsa-miR-337-3p, hsa-miR-340-5p, hsa-miR-361-5p, hsa-miR-362-3p, hsa-miR-3620-3p, hsa-miR-363-5p, hsa-miR-3652, hsa-miR-365a-5p, hsa-miR-365b-5p, hsa-miR-3689d, hsa-miR-371b-3p, hsa-miR-375-3p, hsa-miR-3913-5p, hsa-miR-3973,
hsa-miR-410-5p, hsa-miR-423-5p, hsa-miR-4270, hsa-miR-4278, hsa-miR-4292, hsa-miR-4330, hsa-miR-4430, hsa-miR-4438, hsa-miR-4441, hsa-miR-4457, hsa-miR-4458, hsa-miR-4483, hsa-miR-4500, hsa-miR-450a-1-3p, hsa-miR-4516, hsa-miR-4639-3p, hsa-miR-4643, hsa-miR-466, hsa-miR-4668-5p, hsa-miR-4684-5p, hsa-miR-4685-5p, hsa-miR-4716-3p, hsa-miR-4720-3p, hsa-miR-4731-3p, hsa-miR-4753-3p,
hsa-miR-4762-5p, hsa-miR-4763-5p, hsa-miR-4768-5p, hsa-miR-4778-3p, hsa-miR-4784, hsa-miR-4789-3p, hsa-miR-4793-3p, hsa-miR-4801, hsa-miR-4804-3p, hsa-miR-500b-3p, hsa-miR-504-3p, hsa-miR-504-5p, hsa-miR-518a-5p, hsa-miR-5194, hsa-miR-519a-3p, hsa-miR-519d-3p, hsa-miR-520c-3p, hsa-miR-526b-5p, hsa-miR-527, hsa-miR-544a, hsa-miR-548a-5p, hsa-miR-548ab, hsa-miR-548ad-5p, hsa-miR-548ae-5p, hsa-miR-548ak,
hsa-miR-548am-5p, hsa-miR-548ap-5p, hsa-miR-548aq-5p, hsa-miR-548ar-5p, hsa-miR-548as-3p, hsa-miR-548as-5p, hsa-miR-548au-5p, hsa-miR-548ay-5p, hsa-miR-548b-5p, hsa-miR-548bb-5p, hsa-miR-548c-3p, hsa-miR-548c-5p, hsa-miR-548d-5p, hsa-miR-548h-5p, hsa-miR-548i, hsa-miR-548j-5p, hsa-miR-548n, hsa-miR-548o-5p, hsa-miR-548v, hsa-miR-548w, hsa-miR-548y, hsa-miR-555, hsa-miR-5581-3p, hsa-miR-5589-3p, hsa-miR-559,
hsa-miR-564, hsa-miR-568, hsa-miR-5681a, hsa-miR-5692a, hsa-miR-5693, hsa-miR-5698, hsa-miR-593-3p, hsa-miR-603, hsa-miR-6134, hsa-miR-618, hsa-miR-625-5p, hsa-miR-628-5p, hsa-miR-6499-3p, hsa-miR-6513-5p, hsa-miR-6732-5p, hsa-miR-6734-5p, hsa-miR-6738-5p, hsa-miR-6742-3p, hsa-miR-6745, hsa-miR-6748-5p, hsa-miR-6754-5p, hsa-miR-6756-5p, hsa-miR-6760-5p, hsa-miR-6762-3p, hsa-miR-6766-5p,
hsa-miR-6789-3p, hsa-miR-6791-5p, hsa-miR-6794-3p, hsa-miR-6794-5p, hsa-miR-6805-5p, hsa-miR-6807-5p, hsa-miR-6809-3p, hsa-miR-6817-3p, hsa-miR-6818-3p, hsa-miR-6833-3p, hsa-miR-6834-5p, hsa-miR-6837-5p, hsa-miR-6845-3p, hsa-miR-6851-5p, hsa-miR-6861-5p, hsa-miR-6871-3p, hsa-miR-6872-3p, hsa-miR-6873-3p, hsa-miR-6875-3p, hsa-miR-6878-5p, hsa-miR-6880-5p, hsa-miR-6888-3p, hsa-miR-6894-3p, hsa-miR-6895-3p, hsa-miR-7110-3p,
hsa-miR-7113-5p, hsa-miR-7114-3p, hsa-miR-7151-3p, hsa-miR-7158-5p, hsa-miR-7703, hsa-miR-7847-3p, hsa-miR-8052, hsa-miR-8080, hsa-miR-8485, hsa-miR-874-3p, hsa-miR-877-3p, hsa-miR-891a-3p, hsa-miR-922, hsa-miR-92a-3p, hsa-miR-93-3p, hsa-miR-93-5p, hsa-miR-98-5p

microRNA set: growth hormone receptor signaling pathway via JAK-STAT (GO:0060397)
